GO term: histone H3K27me2/H3K27me3 demethylase activity
Species: Bos taurus
Database: Gene Ontology annotations
Description: Catalysis of the removal of a methyl group from a tri- or a dimethyl-lysine residue at position 27 of the histone H3 protein. This is a dioxygenase reaction that is dependent on Fe(II) and 2-oxoglutarate.
Identifier: GO:0071558
Synonyms: histone H3-tri/di-methyl-lysine-27 demethylase activity
Parent terms: is a 2-oxoglutarate-dependent dioxygenase activity; is a histone H3 demethylase activity
Aspect: molecular function
Evidence codes: IBA biological aspect of ancestor; IEA electronic annotation

Genes annotated directly (4):
- KDM6A (lysine demethylase 6A): enables, IEA
- KDM6B (lysine demethylase 6B): enables, IEA; IBA
- KDM7A (lysine demethylase 7A): enables, IEA
- LOC132344466 (lysine-specific demethylase 6A): enables, IEA
